T-cyt, Kidney
Homo sapiens, singleCellBase

Papers: Single cell transcriptomics identifies focal segmental glomerulosclerosis remission endothelial biomarker
Tissue: Kidney

Markers, PMID 32107344 (1):
NKG7
